Organism: Homo sapiens
Source: Harmonizome dataset GeneRIF Biological Term Annotations
Set type: biological term
Association: gene-biological term associations from literature-supported statements describing functions of genes
Measurement: association by literature curation

Genes (58):
- ABI1 (abl interactor 1)
- RALBP1 (ralA binding protein 1)
- LBR (lamin B receptor)
- ERF (ETS2 repressor factor)
- KLF5 (KLF transcription factor 5)
- CCNA2 (cyclin A2)
- FBXO43 (F-box protein 43)
- ABL1 (ABL proto-oncogene 1, non-receptor tyrosine kinase)
- BLM (BLM RecQ like helicase)
- CDK5R1 (cyclin dependent kinase 5 regulatory subunit 1)
- SNRPE (small nuclear ribonucleoprotein polypeptide E)
- WEE1 (WEE1 G2 checkpoint kinase)
- CDC25C (cell division cycle 25C)
- EIF2AK2 (eukaryotic translation initiation factor 2 alpha kinase 2)
- STMN1 (stathmin 1)
- PPM1D (protein phosphatase, Mg2+/Mn2+ dependent 1D)
- ETV3 (ETS variant transcription factor 3)
- CBX1 (chromobox 1)
- EZH2 (enhancer of zeste 2 polycomb repressive complex 2 subunit)
- CDK1 (cyclin dependent kinase 1)
- CDK2 (cyclin dependent kinase 2)
- TP63 (tumor protein p63)
- BIRC5 (baculoviral IAP repeat containing 5)
- CDKN3 (cyclin dependent kinase inhibitor 3)
- LIN54 (lin-54 DREAM MuvB core complex component)
- CCNB1 (cyclin B1)
- CHFR (checkpoint with forkhead and ring finger domains)
- GDF15 (growth differentiation factor 15)
- CHEK2 (checkpoint kinase 2)
- MOS (MOS proto-oncogene, serine/threonine kinase)
- MAPK14 (mitogen-activated protein kinase 14)
- YES1 (YES proto-oncogene 1, Src family tyrosine kinase)
- CCNE1 (cyclin E1)
- CDKN1A (cyclin dependent kinase inhibitor 1A)
- MIR381 (microRNA 381)
- EEF2K (eukaryotic elongation factor 2 kinase)
- BCL2 (BCL2 apoptosis regulator)
- PKMYT1 (protein kinase, membrane associated tyrosine/threonine 1)
- RUNX2 (RUNX family transcription factor 2)
- RFPL1 (ret finger protein like 1)
- RPS6KB1 (ribosomal protein S6 kinase B1)
- PLK3 (polo like kinase 3)
- CSK (C-terminal Src kinase)
- CDKN2A (cyclin dependent kinase inhibitor 2A)
- CDKN1B (cyclin dependent kinase inhibitor 1B)
- IL16 (interleukin 16)
- ERBB2 (erb-b2 receptor tyrosine kinase 2)
- LYN (LYN proto-oncogene, Src family tyrosine kinase)
- SMAD7 (SMAD family member 7)
- HIPK2 (homeodomain interacting protein kinase 2)
- MYC (MYC proto-oncogene, bHLH transcription factor)
- ATM (ATM serine/threonine kinase)
- EPB41 (erythrocyte membrane protein band 4.1)
- MAPK8 (mitogen-activated protein kinase 8)
- MAP2K1 (mitogen-activated protein kinase kinase 1)
- ITGB3 (integrin subunit beta 3)
- MAPK9 (mitogen-activated protein kinase 9)
- SPAG8 (sperm associated antigen 8)

Gene list: cdc2
